Organism: Homo sapiens
Source: miEAA, GO Annotations indirect mature

microRNAs (62):
hsa-miR-122-5p hsa-miR-124-3p hsa-miR-1252-5p hsa-miR-1294 hsa-miR-135b-3p hsa-miR-145-5p hsa-miR-183-5p hsa-miR-188-5p hsa-miR-18a-3p hsa-miR-210-3p hsa-miR-298 hsa-miR-30a-5p hsa-miR-30e-5p hsa-miR-320a-3p hsa-miR-335-5p hsa-miR-3650 hsa-miR-3672 hsa-miR-378a-3p hsa-miR-378b hsa-miR-378c hsa-miR-378d hsa-miR-378e hsa-miR-378f hsa-miR-378h hsa-miR-378i
hsa-miR-3919 hsa-miR-422a hsa-miR-4292 hsa-miR-4308 hsa-miR-451b hsa-miR-4520-3p hsa-miR-4638-3p hsa-miR-4710 hsa-miR-4756-3p hsa-miR-4787-5p hsa-miR-483-5p hsa-miR-484 hsa-miR-514a-5p hsa-miR-518c-5p hsa-miR-548e-5p hsa-miR-548n hsa-miR-597-5p hsa-miR-6077 hsa-miR-6134 hsa-miR-615-3p hsa-miR-642b-5p hsa-miR-6516-3p hsa-miR-668-3p hsa-miR-670-5p hsa-miR-6752-5p
hsa-miR-6758-5p hsa-miR-6782-5p hsa-miR-6791-5p hsa-miR-6842-5p hsa-miR-6856-5p hsa-miR-7110-5p hsa-miR-7854-3p hsa-miR-877-3p hsa-miR-887-3p hsa-miR-9-5p hsa-miR-92a-3p hsa-miR-941

microRNA set: procollagen-proline 4-dioxygenase activity (GO:0004656)
